Gene set: transcriptional repressor activity, RNA polymerase II activating transcription factor binding (GO:0098811)
Species: Caenorhabditis elegans
Database: WormEnrichr library Coexpression Predicted GO Molecular Function 2018
Set type: genes predicted for the term from their co-expression with genes already linked to it

Genes (97):
ags-3 alg-2 ama-1 ark-1 cam-1 cbp-1 cdc-25.2 cdk-12 ceh-20 ceh-27 ceh-34 cfz-2 chd-3 cht-1 daf-15 daf-19 daf-3 dlg-1 dma-1 dot-1.1 dpy-27 dsh-1 ebax-1 efn-4 egl-27
egl-46 epc-1 epg-7 eya-1 F14B4.1 F47G4.4 gex-2 gldi-4 grdn-1 his-48 hmp-1 hst-3.2 inx-3 klp-20 ksr-1 lat-1 ldb-1 let-19 let-418 let-502 let-526 lev-8 lgl-1 lin-10 lrk-1
madd-2 magi-1 mbk-2 mec-8 mel-11 mep-1 mig-10 mig-15 myrf-2 nab-1 nrde-3 nsy-1 osg-1 osm-5 pbrm-1 pha-4 phf-10 pkn-1 pop-1 pqn-80 prp-8 ptp-3 ptrn-1 rab-33 rbr-2
ric-8 sam-10 scpl-3 sdc-3 set-16 set-26 sfrp-1 snrp-200 sor-1 src-1 ssl-1 sup-26 syd-2 syd-9 syg-2 tlk-1 trr-1 ttyh-1 unc-71 vab-1 wnk-1 zfp-1
